Gout or Kelley-Seegmiller Syndrome
Homo sapiens, SMPDB, Enrichment Map gene sets

Identifier: SMP0000365

Genes (37):
- ADA (adenosine deaminase)
- ADCY2 (adenylate cyclase 2)
- ADSL (adenylosuccinate lyase)
- ADSS2 (adenylosuccinate synthase 2)
- AK1 (adenylate kinase 1)
- AMPD1 (adenosine monophosphate deaminase 1)
- APRT (adenine phosphoribosyltransferase)
- ATAD1 (ATPase family AAA domain containing 1)
- ATIC (5-aminoimidazole-4-carboxamide ribonucleotide formyltransferase/IMP cyclohydrolase)
- DGUOK (deoxyguanosine kinase)
- ENTPD5 (ectonucleoside triphosphate diphosphohydrolase 5)
- ENTPD8 (ectonucleoside triphosphate diphosphohydrolase 8)
- GART (phosphoribosylglycinamide formyltransferase, phosphoribosylglycinamide synthetase, phosphoribosylaminoimidazole synthetase)
- GDA (guanine deaminase)
- GMPR (guanosine monophosphate reductase)
- GMPS (guanosine monophosphate synthase)
- GUCY1A2 (guanylate cyclase 1 soluble subunit alpha 2)
- GUCY1B1 (guanylate cyclase 1 soluble subunit beta 1)
- GUK1 (guanylate kinase 1)
- HPRT1 (hypoxanthine phosphoribosyltransferase 1)
- IMPDH1 (inosine monophosphate dehydrogenase 1)
- ITPA (inosine triphosphatase)
- NME6 (NME/NM23 nucleoside diphosphate kinase 6)
- NT5C2 (5'-nucleotidase, cytosolic II)
- NUDT2 (nudix hydrolase 2)
- NUDT5 (nudix hydrolase 5)
- PAICS (phosphoribosylaminoimidazole carboxylase and phosphoribosylaminoimidazolesuccinocarboxamide synthase)
- PDE10A (phosphodiesterase 10A)
- PDE4D (phosphodiesterase 4D)
- PFAS (phosphoribosylformylglycinamidine synthase)
- PNP (purine nucleoside phosphorylase)
- PPAT (phosphoribosyl pyrophosphate amidotransferase)
- PRPS1L1 (phosphoribosyl pyrophosphate synthetase 1 like 1)
- RRM1 (ribonucleotide reductase catalytic subunit M1)
- RRM2 (ribonucleotide reductase regulatory subunit M2)
- TXN (thioredoxin)
- XDH (xanthine dehydrogenase)
